Organism: Drosophila melanogaster
Source: FlyEnrichr library GO Molecular Function 2018
Set type: genes annotated to a Gene Ontology molecular function

Genes (17):
- Adk2 (Adenosine kinase 2)
- Adk1 (Adenosine kinase 1)
- sdt (stardust)
- l(1)G0196 (lethal (1) G0196)
- awd (abnormal wing discs)
- Pmvk (Phosphomevalonate kinase)
- nmdyn-D7 (nmdyn-D7)
- CG11811 (uncharacterized protein)
- dlg1 (discs large 1)
- rad50 (rad50)
- Ak6 (Adenylate kinase 6)
- PNKP (Polynucleotide kinase 3'-phosphatase)
- CG5757 (uncharacterized protein)
- Ak1 (Adenylate kinase 1)
- Adk3 (Adenosine kinase 3)
- nmdyn-D6 (nmdyn-D6)
- pyd (polychaetoid)

Set: phosphotransferase activity, phosphate group as acceptor (GO:0016776)
